GO term: clathrin-cargo adaptor activity
Species: Caenorhabditis elegans
Database: Gene Ontology annotations
Description: Bringing together a cargo protein with clathrin, responsible for the formation of endocytic vesicles.
Identifier: GO:0035615
Synonyms: clathrin adaptor activity; clathrin-associated adaptor activity
Parent terms: is a cargo adaptor activity
Aspect: molecular function
Evidence codes: IBA biological aspect of ancestor; IEA electronic annotation; IPI physical interaction

Genes annotated directly (4):
- ced-6 (Cell death protein 6): enables, IPI with chc-1, dpy-23, apa-2, apb-1 PMID:23696751
- apa-2 (AP-2 complex subunit alpha): enables, IEA; IBA
- aps-1 (AP complex subunit sigma): enables, IEA
- aps-2 (AP complex subunit sigma): enables, IEA

Genes annotated directly: enables, IBA (6):
apg-1, apm-1, apm-3, dpy-23, unc-101, unc-41
